BL8719 (CBL)
Homo sapiens, Harmonizome dataset NURSA Protein Complexes

Set type: protein complex
Association: protein-protein complex associations by identification of protein in complex recovered using IP-MS
Measurement: protein complex by immuno-precipitation followed by mass spectrometry

Genes (36):
- TUBB6 (tubulin beta 6 class V)
- HSP90AB1 (heat shock protein 90 alpha family class B member 1)
- DOCK10 (dedicator of cytokinesis 10)
- ARHGEF2 (Rho/Rac guanine nucleotide exchange factor 2)
- HSPA8 (heat shock protein family A (Hsp70) member 8)
- KLHL38 (kelch like family member 38)
- VIM (vimentin)
- CBLB (Cbl proto-oncogene B)
- DLST (dihydrolipoamide S-succinyltransferase)
- PHGDH (phosphoglycerate dehydrogenase)
- EEF1A2 (eukaryotic translation elongation factor 1 alpha 2)
- RAD51 (RAD51 recombinase)
- HSPA5 (heat shock protein family A (Hsp70) member 5)
- WFDC1 (WAP four-disulfide core domain 1)
- FNBP1 (formin binding protein 1)
- TUBB4B (tubulin beta 4B class IVb)
- HSPA2 (heat shock protein family A (Hsp70) member 2)
- EPPK1 (epiplakin 1)
- SCAF1 (SR-related CTD associated factor 1)
- HSP90AA1 (heat shock protein 90 alpha family class A member 1)
- TUBB2A (tubulin beta 2A class IIa)
- EPN1 (epsin 1)
- B3GLCT (beta 3-glucosyltransferase)
- TBC1D20 (TBC1 domain family member 20)
- FBXO30 (F-box protein 30)
- TUBA1C (tubulin alpha 1c)
- TUBA3E (tubulin alpha 3e)
- TRAPPC5 (trafficking protein particle complex subunit 5)
- DSG1 (desmoglein 1)
- CBL (Cbl proto-oncogene)
- IFNA2 (interferon alpha 2)
- TBC1D5 (TBC1 domain family member 5)
- TUBB (tubulin beta class I)
- MGA (MAX dimerization protein MGA)
- PLEC (plectin)
- HSPA6 (heat shock protein family A (Hsp70) member 6)
